Organism: Nakaseomyces glabratus CBS 138
Source: Gene Ontology annotations
Aspect: biological process
Evidence codes: IEA electronic annotation

Genes annotated directly (1):
- CAGL0G03663g: acts upstream of or within, IEA

GO term: maintenance of ER location
Any process in which the endoplasmic reticulum is maintained in a specific location within a cell and prevented from moving elsewhere.
Identifier: GO:0051685
Synonyms: maintenance of endoplasmic reticulum localization
Parent terms: is a endoplasmic reticulum localization; is a maintenance of organelle location
